# complex cortical dysplasia with other brain malformations 4

Organism: Homo sapiens
Source: GenCC gene-disease validity submissions

Genes (1):
- TUBG1 (tubulin gamma 1): moderate (autosomal dominant, Ambry Genetics); strong (autosomal dominant, Labcorp Genetics (formerly Invitae)) PMID:15893303 PMID:23603762; strong (autosomal dominant, PanelApp Australia) PMID:23603762 PMID:31086189; strong (autosomal dominant, G2P) PMID:23603762

Identifier: MONDO:0014171
